Phenotype: EEG with polyspike wave complexes
Species: Homo sapiens
Database: Human Phenotype Ontology gene annotations
Description: The presence of complexes of repetitive spikes and waves in EEG.
Identifier: HP:0002392
Synonyms: EEG: spike and multispike waves, 3-4 hz
Parent terms: is a EEG with spike-wave complexes

Genes with this phenotype in their diseases (41):
- PIGL (phosphatidylinositol glycan anchor biosynthesis class L): Hyperphosphatasia-intellectual disability syndrome (ORPHA:247262, occasional)
- CSTB (cystatin B): Unverricht-Lundborg syndrome (OMIM:254800); Progressive myoclonic epilepsy type 1 (ORPHA:308, very frequent)
- APC2 (APC regulator of Wnt signaling pathway 2): intellectual developmental disorder, autosomal recessive 74 (OMIM:617169, 1/1)
- GABRD (gamma-aminobutyric acid type A receptor subunit delta): Juvenile myoclonic epilepsy (ORPHA:307, very frequent)
- YWHAG (tyrosine 3-monooxygenase/tryptophan 5-monooxygenase activation protein gamma): developmental and epileptic encephalopathy, 56 (OMIM:617665, 1/2)
- PGAP2 (post-GPI attachment to proteins 2): Hyperphosphatasia-intellectual disability syndrome (ORPHA:247262, occasional)
- PGAP3 (post-GPI attachment to proteins phospholipase 3): Hyperphosphatasia-intellectual disability syndrome (ORPHA:247262, occasional)
- ADGRG1 (adhesion G protein-coupled receptor G1): Bilateral perisylvian polymicrogyria (ORPHA:98889, frequent)
- AKT3 (AKT serine/threonine kinase 3): Hemimegalencephaly (ORPHA:99802, frequent)
- PIGO (phosphatidylinositol glycan anchor biosynthesis class O): Hyperphosphatasia-intellectual disability syndrome (ORPHA:247262, occasional)
- KCNC2 (potassium voltage-gated channel subfamily C member 2): developmental and epileptic encephalopathy 103 (OMIM:619913, 3/8)
- CACNB4 (calcium voltage-gated channel auxiliary subunit beta 4): Juvenile myoclonic epilepsy (ORPHA:307, very frequent); epilepsy, idiopathic generalized, susceptibility to, 9 (OMIM:607682)
- AP2M1 (adaptor related protein complex 2 subunit mu 1): intellectual developmental disorder 60 with seizures (OMIM:618587, 1/4); Epilepsy with myoclonic-atonic seizures (ORPHA:1942, frequent)
- JRK (Jrk helix-turn-helix protein): Juvenile myoclonic epilepsy (ORPHA:307, very frequent)
- SPTAN1 (spectrin alpha, non-erythrocytic 1): DEVELOPMENTAL DELAY WITH OR WITHOUT EPILEPSY (OMIM:620540, 2/9)
- MTOR (mechanistic target of rapamycin kinase): Hemimegalencephaly (ORPHA:99802, frequent)
- PI4KA (phosphatidylinositol 4-kinase alpha): Bilateral perisylvian polymicrogyria (ORPHA:98889, frequent)
- PIGW (phosphatidylinositol glycan anchor biosynthesis class W): Hyperphosphatasia-intellectual disability syndrome (ORPHA:247262, occasional)
- EFHC1 (EF-hand domain containing 1): Juvenile myoclonic epilepsy (ORPHA:307, very frequent); Juvenile absence epilepsy (ORPHA:1941, very frequent)
- INPP4A (inositol polyphosphate-4-phosphatase type I A): neurodevelopmental disorder with growth impairment, quadriparesis, and poor or absent speech (OMIM:621354, 2/2)
- SRPX2 (sushi repeat containing protein X-linked 2): Bilateral perisylvian polymicrogyria (ORPHA:98889, frequent)
- PIGY (phosphatidylinositol glycan anchor biosynthesis class Y): Hyperphosphatasia-intellectual disability syndrome (ORPHA:247262, occasional)
- PIGV (phosphatidylinositol glycan anchor biosynthesis class V): Hyperphosphatasia-intellectual disability syndrome (ORPHA:247262, occasional)
- CILK1 (ciliogenesis associated kinase 1): Juvenile myoclonic epilepsy (ORPHA:307, very frequent)
- GABRG2 (gamma-aminobutyric acid type A receptor subunit gamma2): febrile seizures, familial, 8 (OMIM:607681)
- SETD1B (SET domain containing 1B, histone lysine methyltransferase): intellectual developmental disorder with seizures and language delay (OMIM:619000, 1/2)
- KCNQ3 (potassium voltage-gated channel subfamily Q member 3): Juvenile myoclonic epilepsy (ORPHA:307, very frequent)
- SCN1A (sodium voltage-gated channel alpha subunit 1): Epilepsy with myoclonic-atonic seizures (ORPHA:1942, frequent)
- SLC2A1 (solute carrier family 2 member 1): Epilepsy with myoclonic-atonic seizures (ORPHA:1942, frequent)
- NEXMIF (neurite extension and migration factor): Epilepsy with myoclonic-atonic seizures (ORPHA:1942, frequent)
- PIK3CA (phosphatidylinositol-4,5-bisphosphate 3-kinase catalytic subunit alpha): Hemimegalencephaly (ORPHA:99802, frequent)
- SYNGAP1 (synaptic Ras GTPase activating protein 1): Epilepsy with myoclonic-atonic seizures (ORPHA:1942, frequent)
- PSAT1 (phosphoserine aminotransferase 1): Phosphoserine aminotransferase deficiency, infantile/juvenile form (ORPHA:284417, occasional)
- GABRA1 (gamma-aminobutyric acid type A receptor subunit alpha1): Juvenile myoclonic epilepsy (ORPHA:307, very frequent)
- COL4A2 (collagen type IV alpha 2 chain): autosomal recessive brain small vessel disease 2B (OMIM:621414, 1/1)
- CHD2 (chromodomain helicase DNA binding protein 2): Epilepsy with myoclonic-atonic seizures (ORPHA:1942, frequent)
- SCARB2 (scavenger receptor class B member 2): Progressive myoclonic epilepsy type 1 (ORPHA:308, very frequent)
- PRICKLE1 (prickle planar cell polarity protein 1): Progressive myoclonic epilepsy type 1 (ORPHA:308, very frequent)
- CLCN2 (chloride voltage-gated channel 2): Juvenile myoclonic epilepsy (ORPHA:307, very frequent)
- SLC6A1 (solute carrier family 6 member 1): Epilepsy with myoclonic-atonic seizures (ORPHA:1942, frequent)
- YEATS2 (YEATS domain containing 2): epilepsy, familial adult myoclonic, 4 (OMIM:615127, 7/10)
